Organism: Homo sapiens
Source: Rat Genome Database disease ontology annotations
Evidence codes: IEP expression pattern; ISO sequence orthology

Genes annotated directly (2):
- EDN1 (endothelin 1): IEP PMID:12581682
- SERPINE1 (serpin family E member 1): ISO PMID:12615902 | disease progression, ISO PMID:12615902

Disease: anterolateral myocardial infarction
MYOCARDIAL INFARCTION in which the anterior wall of the heart is involved. Anterior wall myocardial infarction is often caused by occlusion of the left anterior descending coronary artery. It can be categorized as anteroseptal or anterolateral wall myocardial infarction.
Identifier: DOID:5845
Synonyms: acute anterior wall myocardial infarction; anterior wall myocardial infarction; anterolateral myocardial infarctions
Parent terms: is a myocardial infarction
